Organism: Xenopus laevis
Source: Alliance of Genome Resources disease annotations
Evidence codes: IEA electronic annotation

Associated genes (2):
- arl13b.L (ARF like GTPase 13B L homeolog): implicated via orthology, IEA based on ARL13B (Hsa)
- arl13b.S (ARF like GTPase 13B S homeolog): implicated via orthology, IEA based on ARL13B (Hsa)

Disease: Joubert syndrome 8
A Joubert syndrome that has material basis in mutation in the ARL13B gene on chromosome 3q11.1-q11.2.
Identifier: DOID:0111003
Synonyms: ARL13B-RELATED CONDITION; JBTS8
Parent terms: is a Joubert syndrome; is a Hereditary Eye Diseases
